Organism: Mus musculus
Source: Gene Ontology annotations
Aspect: cellular component
Evidence codes: IBA biological aspect of ancestor; IDA direct assay; IEA electronic annotation; IGI genetic interaction; IMP mutant phenotype; ISO sequence orthology; ISS sequence or structural similarity; TAS traceable author statement

Genes annotated directly (80):
- Abca4 (ATP-binding cassette, sub-family A member 4): located in, IDA (part of retina) PMID:23943788; IDA PMID:9202155; IEA
- Ahi1 (Abelson helper integration site 1): located in, IDA (part of photoreceptor cell) PMID:20592197
- Arr3 (arrestin 3, retinal): located in, IDA PMID:10725384; IDA PMID:12486395; IEA
- Bbs4 (Bardet-Biedl syndrome 4): located in, IDA (part of retina) PMID:23943788
- Bbs7 (Bardet-Biedl syndrome 7): located in, IDA (part of retina) PMID:23943788
- Bsg (basigin): located in, IDA PMID:25957687; IEA
- Cacna1f (calcium channel, voltage-dependent, alpha 1F subunit): located in, ISO
- Cep250 (centrosomal protein 250): located in, IDA PMID:28005958; IEA
- Cep290 (centrosomal protein 290): located in, IDA (part of retina) PMID:23943788
- Cerkl (ceramide kinase-like): located in, IDA (part of photoreceptor cell; part of retina inner nuclear layer) PMID:23142158
- Cfap410 (cilia and flagella associated protein 410): located in, ISS; IEA; ISO
- Cib2 (calcium and integrin binding family member 2): located in, IDA PMID:23023331; IEA
- Cnga1 (cyclic nucleotide gated channel alpha 1): located in, IDA PMID:10725384; IDA PMID:15634774; IDA (part of photoreceptor cell) PMID:20592197
- Cnga3 (cyclic nucleotide gated channel alpha 3): located in, IDA (part of retinal cone cell) PMID:10813773; IDA PMID:15634774; ISO PMID:10813773
- Cngb1 (cyclic nucleotide gated channel beta 1): is active in, IBA | located in, IDA (part of retina) PMID:22183407; IEA
- Cngb3 (cyclic nucleotide gated channel beta 3): is active in, IBA | located in, IDA PMID:15634774; IEA
- Crb1 (crumbs family member 1, photoreceptor morphogenesis associated): located in, IDA PMID:15316081; IEA
- Gnat1 (G protein subunit alpha transducin 1): is active in, IBA | located in, IDA PMID:18367617; IDA (part of photoreceptor cell) PMID:20592197; IDA PMID:29410614; IDA PMID:31696965; 2 more
- Gnat2 (G protein subunit alpha transducin 2): is active in, IBA | located in, IEA; ISO
- Gnat3 (G protein subunit alpha transducin 3): is active in, IBA
- Gnb1 (guanine nucleotide binding protein (G protein), beta 1): located in, IDA PMID:18367617
- Gnb5 (guanine nucleotide binding protein (G protein), beta 5): located in, IDA (part of retinal rod cell) PMID:23555598
- Gngt1 (guanine nucleotide binding protein (G protein), gamma transducing activity polypeptide 1): located in, IDA PMID:29410614; ISO; IEA
- Grk1 (G protein-coupled receptor kinase 1): is active in, ISO | located in, IDA (part of retina) PMID:22183407; IEA
- Guca1a (guanylate cyclase activator 1a (retina)): located in, IDA (part of retina) PMID:22183407; IEA; ISO
- Guca1b (guanylate cyclase activator 1B): located in, IDA (part of retina) PMID:22183407; IEA; ISO
- Gucy2e (guanylate cyclase 2e): located in, IEA; ISO
- Hnf1a (HNF1 homeobox A): located in, IGI with Lef1 PMID:10090727
- Ift140 (intraflagellar transport 140): located in, IDA (part of retinal cone cell) PMID:24619649
- Ift20 (intraflagellar transport 20): located in, IDA (part of camera-type eye photoreceptor cell) PMID:21307337
- Inha (inhibin alpha): located in, ISO; IEA
- Iqcb1 (IQ calmodulin-binding motif containing 1): located in, IDA PMID:15723066
- Kif17 (kinesin family member 17): located in, IDA PMID:19384852
- Kifap3 (kinesin-associated protein 3): located in, IDA PMID:19384852
- Lyar (Ly1 antibody reactive clone): located in, IDA PMID:25735755; IEA
- Magi2 (membrane associated guanylate kinase, WW and PDZ domain containing 2): located in, IDA PMID:24608321; IEA
- Mak (male germ cell-associated kinase): located in, IDA PMID:21148103; IDA (part of camera-type eye photoreceptor cell; part of retina) PMID:21148103; IEA
- Map1a (microtubule-associated protein 1 A): located in, IDA (part of retina) PMID:24664738
- Map1b (microtubule-associated protein 1B): located in, IDA (part of retina) PMID:24664738
- Mertk (MER proto-oncogene tyrosine kinase): located in, ISO; IEA
- Myo3b (myosin IIIB): located in, IDA (part of retina layer) PMID:19332056
- Myo5a (myosin VA): located in, IDA PMID:14978221
- Myo7a (myosin VIIA): located in, ISS; ISO
- Myrip (myosin VIIA and Rab interacting protein): located in, IDA PMID:11964381
- Nup42 (nucleoporin 42): located in, IDA (part of retina) PMID:22183407
- Ocrl (OCRL, inositol polyphosphate-5-phosphatase): located in, IEA; ISO
- Opn1mw (opsin 1 (cone pigments), medium-wave-sensitive (color blindness, deutan)): is active in, IBA | located in, IDA PMID:10725384; IDA PMID:11055434; IDA PMID:12651948; IDA (part of retina layer) PMID:19332056; 4 more
- Opn1sw (opsin 1 (cone pigments), short-wave-sensitive (color blindness, tritan)): is active in, IBA | located in, IDA PMID:10725384; IDA (part of retinal cone cell) PMID:10813773; IDA PMID:11055434; IDA PMID:12651948; 7 more
- Opn3 (opsin 3): is active in, IBA
- Opn5 (opsin 5): is active in, IBA
- Pcare (photoreceptor cilium actin regulator): is active in, IBA | located in, IDA (part of retinal cone cell) PMID:25616964; IEA
- Pcdh15 (protocadherin 15): is active in, IBA | located in, IDA PMID:14570705; IEA; ISO
- Pdc (phosducin): is active in, IBA | located in, IDA PMID:18367617; IEA
- Pde6b (phosphodiesterase 6B, cGMP, rod receptor, beta polypeptide): located in, IDA (part of retina) PMID:22183407
- Pde6d (phosphodiesterase 6D, cGMP-specific, rod, delta): located in, IDA PMID:17496142
- Pde6g (phosphodiesterase 6G, cGMP-specific, rod, gamma): located in, ISS; IEA
- Plekhb1 (pleckstrin homology domain containing B1): located in, TAS PMID:15976448
- Prcd (photoreceptor disc component): located in, IDA PMID:23672200; IDA PMID:31628458; IEA
- Prkca (protein kinase C, alpha): located in, IDA (part of retinal cone cell) PMID:10813773
- Prom1 (prominin 1): located in, IDA PMID:19228982; IEA
- Prph (peripherin): located in, IDA (part of retina) PMID:22183407
- Prph2 (peripherin 2): located in, IDA (part of retina) PMID:22183407; IDA (part of retina) PMID:26420485; IDA (part of retina) PMID:28053051; IEA
- Ptgs1 (prostaglandin-endoperoxide synthase 1): located in, IDA (part of eye photoreceptor cell; part of retina) PMID:12355421
- Ptprk (protein tyrosine phosphatase receptor type K): located in, IDA PMID:18308476
- Rab27a (RAB27A, member RAS oncogene family): located in, IDA PMID:11964381
- Rapgef4 (Rap guanine nucleotide exchange factor (GEF) 4): located in, ISO
- Rd3 (retinal degeneration 3): located in, IDA PMID:29515371; IEA
- Rgs9 (regulator of G-protein signaling 9): located in, IDA (part of retinal rod cell) PMID:23555598
- Rgs9bp (regulator of G-protein signalling 9 binding protein): located in, IDA (part of retinal rod cell) PMID:23555598
- Rho (rhodopsin): is active in, IBA; ISO | located in, IDA PMID:10725384; IDA PMID:12651948; IDA (part of retinal rod cell) PMID:19332056; IDA (part of photoreceptor cell) PMID:20592197; 13 more
- Rom1: located in, IDA (part of photoreceptor cell) PMID:20592197; IDA (part of retina) PMID:22183407; IDA (part of retina) PMID:26420485
- Rp1 (retinitis pigmentosa 1 (human)): located in, IDA PMID:14507858; IDA PMID:15269252; IEA
- Rp1l1 (retinitis pigmentosa 1 homolog like 1): located in, IDA PMID:19657028; IEA
- Rpgr (retinitis pigmentosa GTPase regulator): is active in, IBA | located in, ISO
- Sag (S-antigen, retina and pineal gland (arrestin)): is active in, IBA | located in, IDA PMID:12716919; IDA (part of retina) PMID:22869374; ISS; IEA; 1 more
- Saxo6 (stabilizer of axonemal microtubules 6): located in, ISO
- Shank2 (SH3 and multiple ankyrin repeat domains 2): located in, IDA PMID:19299912 | part of, IDA PMID:19299912
- Stx3 (syntaxin 3): located in, IMP PMID:33974130; IEA
- Tulp1 (TUB like protein 1): located in, IDA PMID:19218615
- Ush1c (USH1 protein network component harmonin): located in, IDA PMID:14578428; IDA (part of retina) PMID:17906286; ISO

Genes annotated directly: located in, IEA (9):
- Ccdc66 (coiled-coil domain containing 66)
- Impg1 (interphotoreceptor matrix proteoglycan 1)
- Nxnl1 (nucleoredoxin-like 1)
- Pex6 (peroxisomal biogenesis factor 6)
- Pip4k2a (phosphatidylinositol-5-phosphate 4-kinase, type II, alpha)
- Rcvrn (recoverin)
- Spata7 (spermatogenesis associated 7)
- Vcan (versican)
- Wdr19 (WD repeat domain 19)

Shown not to apply (1):
- Myo7a : located in, IDA PMID:8842737

Further genes annotated to more specific terms (16):
Slc24a1, Sptbn5, Phlpp2, Slc24a2, Atp1a4, Pcdhb16, Slc24a4, Pde6h, Tmem237, Gngt2, Pde6a, Pde6c, Gucy2f, Ank3, Gnb3, Cdhr1

GO term: photoreceptor outer segment
The outer segment of a vertebrate photoreceptor that contains a stack of membrane discs embedded with photoreceptor proteins.
Identifier: GO:0001750
Parent terms: is a cellular anatomical structure; part of photoreceptor cell cilium
Child terms with annotated genes: photoreceptor outer segment membrane (21); photoreceptor disc membrane (14); cone photoreceptor outer segment (11); rod photoreceptor outer segment (10)
